Organism: Schizosaccharomyces pombe
Source: PomBase single-locus phenotype annotations

Genes whose perturbation gives this phenotype (12):
- spc2 (signal peptidase subunit Spc2): spc2delta (deletion, Substance quantification) PMID:21169418
- dri1 (RNA-binding protein involved in heterochromatin assembly Dri1): dri1delta (deletion, Substance quantification) PMID:21169418
- vph2 (V-ATPase assembly protein): vph2delta (deletion, Substance quantification) PMID:21169418
- asp1 (inositol hexakisphosphate kinase/inositol pyrophosphate synthase): asp1delta (deletion, Enzyme assay data) PMID:25547512
- pho1 (extracellular acid phosphatase Pho1): pho1(pro1delta-1--346) (partial_nucleotide_deletion, Not assayed or wild type, Enzyme assay data) PMID:24493644
- pka1 (cAMP-dependent protein kinase catalytic subunit Pka1): pka1delta (deletion, Substance quantification) PMID:21169418
- gpa2 (heterotrimeric G protein alpha-2 subunit Gpa2): gpa2delta (deletion, Substance quantification) PMID:21169418
- met16 (phosphoadenylyl-sulfate reductase (thioredoxin)): met16delta (deletion, Substance quantification) PMID:21169418
- ryh1 (Rab family GTPase Ryh1): ryh1delta (deletion, Substance quantification) PMID:21169418
- ctf1 (cleavage and polyadenylation specificity factor complex subunit Ctf1): ctf1delta (deletion, Substance quantification) PMID:21169418
- ypa1 (type 2A protein phosphatase regulator): ypa1delta (deletion, Substance quantification) PMID:21169418
- pho7 (transcription factor Pho1): pho7delta (deletion, Substance quantification) PMID:21169418

Phenotype: decreased phosphatase activity during cellular response to phosphate starvation
A molecular function phenotype in which the observed rate of a phosphatase activity is decreased during a cellular response to phosphate starvation.
Identifier: FYPO:0004413
Synonyms: decreased phosphatase activity during phosphate starvation; reduced phosphatase activity during cellular response to phosphate starvation
Parent terms: is a decreased phosphatase activity
